Organism: Homo sapiens
Source: Gene Ontology annotations
Aspect: molecular function
Evidence codes: IDA direct assay

Genes annotated directly (1):
- PPP2CA (protein phosphatase 2 catalytic subunit alpha): enables, IDA (has input POLR2A; occurs in chromatin) PMID:33243860; IDA (has input POLR2A; occurs in chromatin) PMID:34004147

GO term: RNA polymerase II CTD heptapeptide repeat S7 phosphatase activity
Catalysis of the reaction: RNA polymerase II large subunit CTD heptapeptide repeat--phospho-L-serine (consensus YSPTSPS)(position 7) + H2O = RNA polymerase II large subunit + phosphate.
Identifier: GO:0180008
Synonyms: RNA polymerase II C-terminal domain S7 phosphatase activity
Parent terms: is a RNA polymerase II CTD heptapeptide repeat phosphatase activity
